MTF2 (metal response element binding transcription factor 2)
Homo sapiens, ChEA3 tissue library, innate immunity

Content: genes co-expressed with the factor in samples of this tissue

Co-expressed genes (300):
ZBTB35, MRPL42, TYW1, ZNF551, ZNF790, THOC2, CBR4, RBBP4, RBMX, KDM5A, DDX10, ZNF780B, ZNF776, PRPF40A, EIF2S3, GTPBP8, IQCB1, ZNF544, U2SURP, PPHLN1, GMPS, NUP43, RBM26, BUB3, DNAAF10,
ZNF587B, ZMYM5, DMAC2, C9orf78, VRK1, KRR1, SMIM8, RHBDD1, SDHAF3, ZNF253, SUMO2, ZNF227, CDKAL1, CNOT2, THUMPD1, CEP295, BCLAF1, ZNG1A, ZNF766, ZNF24, GCC2, UCHL5, ZNF518A, DARS1, DTWD1,
SMCHD1, RPL5, EIF3H, EIF3E, NEMF, STAG3L2, TTC17, SF3B1, NFX1, RBM41, ZNF594, NME9, KIAA1143, RBM27, GTPBP10, DR1, PUS7L, CCDC66, AGK, PARN, C17orf75, CPSF6, ZNF451, MCM8, SMC4,
IL33R, METTL15, SBNO1, ACTL6A, HMG20A, CCDC138, ZNF195, SCAPER, USP33, POLR2B, PARP8, GPX7, POLE3, SUDS3, TSEN15, TCERG1, BBX, CEP57, DDX19B, CASP8AP2, ERCC6L, RSL24D1, NAA35, SFXN1, USP1,
INIP, RFC1, ZC3H15, PHIP, ZNF207, CASP2, PPP1R12A, SGO1, SMU1, UFL1, PTCD3, PAN3, ANGEL2, MIS18BP1, SRBD1, KIF20B, SRP72, STAG3L3, EAPP, ZNF680, WDR12, AIRIM, ZNF37A, RPL23A, ZFAND1,
METTL6, MRPL3, EHMT1, RNF43, CCAR1, MTPAP, SUB1, BAG4, ERGIC2, USP45, TMEM156, NUP50, CTCF, GABPB1, RP11-175P19.2, SPOP, ZNF559, ZNF134, NAPG, RP11-449H3.3, SNRPD1, SLTM, TNRC6A, TADA2A, KANSL1,
ZNF460, ZNF225, GON4L, RMND5A, LBR, ZNF789, TRMT6, ABHD10, BIRC6, LAS1L, RIOK1, NKRF, ZNF721, TEX11, RPS26P56, PPP1R14D, JADE1, ANP32E, GPALPP1, NUP155, DCAF1, SASS6, RO60, NUDT21, INTS6,
USP37, TOGARAM1, NDUFA12, TUT4, RPL15, MTRF1, ARID4B, MAPDA, APEX1, ARHGAP42, RTRAF, LGSN, NUDT15, ATL2, ATAD2B, SLC60A2, MTDH, MRPL48, LARP7, EAF2, EEF1G, SSBP1, POLD3, UBE2N, ZNF8,
RPS4X, SLMAP, SRSF10, ARID2, PIAS1, LRRC34, UTP14C, FUBP1, TARS1, SENP6, TMCO1, SNRNP48, NUCB2, XPNPEP3, POLR1G, HELZ, DDIAS, PTMA, IGKJ1, CKAP2, FAM238B, LZTFL1, ZNF197, SLCO4C1, TNRC6B,
ANKRD17, TRAPPC2, ZNF644, AQR, RICTOR, MNAT1, NFATC3, TFAM, PDP2, TUBE1, ANKRD44, NIPBL, SLC38A1, CMSS1, TXLNG, RSRC1, POLB, FAM204A, EEF1B2, RFC4, ZGRF1, FANCM, RPL7, SPICE1, TSACC,
N4BP2L2, DFFA, MDN1, ZNF37BP, RNF41, BMS1, DDX18, ZNF286B, XRCC5, ZRANB3, RPS11P6, ASF1A, KCNJ12, ART3, ORC2, MRPS31, CLNS1A, GSTCD, RPL11, PRORSD1P, YEATS4, CEP164P1, MARS1, RAD50, CLK4,
ZNF814, AC003006.7, SYTL1, DDX46, RPS3, TASOR, CBLL1, MYNN, NEK4, CRBN, NHLRC2, CTD-2542C24.2, ERCC6L2, SCML2, TSNAX, YY1, RBL1, CTD-2179L22.1, ZZZ3, MRPS31P5, ANKFN1, MAD2L1, OCIAD2, AK2, ESAM
